Human mastadenovirus F DNA polymerase (gene: E2B)
Homo sapiens, Enrichr library Virus-Host PPI P-HIPSTer 2020

Set type: human proteins that interact, or are predicted to interact, with a virus or viral protein
Resource: http://phipster.org/

Genes (19):
APP, CDK2, CSNK2A1, ELAVL1, ESR1, FN1, GRB2, MSN, PABPC1, PKM, TARS1, TRIB3, VCAM1, YWHAB, YWHAE, YWHAG, YWHAH, YWHAQ, YWHAZ
